human cytomegalovirus infection
Drosophila melanogaster, Alliance of Genome Resources disease annotations

A viral infectious disease that has material basis in Human betaherpesvirus 5 (Cytomegalovirus humanbeta5).

Identifier: DOID:0080827
Parent terms: is a Cytomegalovirus Infections
Evidence codes: IEA electronic annotation

Associated genes (3):
- CG31661 (uncharacterized protein): marker via orthology, IEA based on REN (Hsa)
- CG31926 (uncharacterized protein): marker via orthology, IEA based on REN (Hsa)
- CG31928 (uncharacterized protein): marker via orthology, IEA based on REN (Hsa)
